Disease: episodic ataxia type 5
Species: Rattus norvegicus
Database: Alliance of Genome Resources disease annotations
Description: An episodic ataxia that is characterized by dysarthria and vertigo, develops in early childhood, and has material basis in autosomal dominant inheritance of mutation in the CACNB4 gene.
Identifier: DOID:0050993
Synonyms: EA5
Parent terms: is a cerebellar ataxia; is a episodic ataxia
Evidence codes: IEA electronic annotation

Associated genes (1):
- Cacnb4 (calcium voltage-gated channel auxiliary subunit beta 4): implicated via orthology, IEA based on CACNB4 (Hsa)
